# chimeric

Organism: Homo sapiens
Source: Harmonizome dataset GeneRIF Biological Term Annotations
Set type: biological term
Association: gene-biological term associations from literature-supported statements describing functions of genes
Measurement: association by literature curation

Genes (206):
CD28, SRC, TAF15, ATP7A, IGKC, CBFA2T3, GPHB5, SPINK5, ADAR, AFF1, DNAJB1, PML, PAX5, NTRK1, NFIB, ABL1, JAZF1, EGFR, PRKACA, RNASEH1, PTPRN, ID2, RXFP4, NCS1, EPOR,
CXCR4, CBFB, TNFSF13B, SNCA, ABCG8, ERBB2, RUNX1, CCR5, IGH, KIRREL1, HOOK3, CD34, RBM5, NRP1, MS4A1, CD70, GRIN2B, DKK1, ELK4, TRPV1, ICAM1, HTR3A, RET, ITGB1, RXFP1,
ABCC2, CYP11B1, KCNIP2, ACAT1, IL13, PAX7, RUNX1T1, NGB, PTGER2, CHMP1A, OLR1, LTF, FMR1, MCL1, PTPRD, SDC1, KMT2A, HSP90AA1, FCGR2A, CYP11B2, TACR1, ANKS1B, TFEB, ABCB11, CD33,
SNCB, CBFA2T2, TRB, KDR, SELP, EPCAM, NBEA, PRKCD, ATF1, ODC1, CEBPA, KLRB1, FABP7, FOXO1, SPECC1L, BCR, SCN5A, FHIT, GSK3B, CHRNA7, ALK, CSTF3, CECR7, MAPK3, POU5F1,
TNFRSF1B, CLEC2D, MECOM, NPM1, NFATC2, KCND3, NCR3, CDKN1C, KLK4, DDIT3, ADAMTS13, GJB1, FLI1, ABCG5, DKK2, TLR4, MYB, MB, MAML2, PMCH, TLR10, PDGFRB, SUZ12, TNFRSF8, FUS,
SPECC1L-ADORA2A, RLN3, AKT1, PVT1, IGL, CFH, TYK2, PSCA, PHF1, NUP98, MUC1, ADGRE5, CYP21A1P, MAPK1, PDGFRA, PLAAT3, COL2A1, FCGR2B, PRKCB, TRA, GABRA1, TENM4, IRS1, EWSR1, PAX3,
IL2RA, ARRB1, ADRB1, EZHIP, RXFP3, FN1, FASLG, TPTE2, CCND1, PRNP, TLR2, NOL4L, SLC30A8, TNFRSF17, TSNAX, BID, MYH11, CD247, CREB1, DCAF1, WWOX, ADGB, NFKB1, HMGA2, CYP21A2,
ADGRE2, TNFSF13, NBAS, SLC39A1, ATOH1, IL3RA, PLAU, CRTC1, JAK2, HOXA9, GABRB3, TP53, TEC, ETV6, HBZ, MBTD1, ZC3HAV1L, IL7, TBC1D3C, C19orf33, ADAMTS5, BCL2L1, TFG, GABRG2, CSK,
ZC3H7B, TACSTD2, ADORA2A, F8, CSPG4, SLC45A3
